# BENZYLAMINE

Organism: Homo sapiens
Source: DSigDB
Evidence: text mining of abstracts

Genes named with it (3):
- MAOB (monoamine oxidase B): PMID 21786798, 23417310, 21354322, 21354322, 20002521, 21476070
- SHBG (sex hormone binding globulin): PMID 22547093, 21322095, 21331292, 23349812, 20298739, 20298739
- AOC2 (amine oxidase copper containing 2): PMID 20855210, 22264487, 22547093, 20298739, 22480418, 20012150
